# diadenosine hexaphosphate catabolic process

Organism: Caenorhabditis elegans
Source: Gene Ontology annotations
Aspect: biological process
Evidence codes: IBA biological aspect of ancestor

The chemical reactions and pathways resulting in the breakdown of diadenosine hexaphosphate.

Genes annotated directly (1):
- Y92H12BL.5 (diphosphoinositol-polyphosphate diphosphatase): involved in, IBA

Identifier: GO:1901909
Synonyms: diadenosine hexaphosphate catabolism; diadenosyl hexaphosphate breakdown; diadenosyl hexaphosphate catabolic process; diadenosyl hexaphosphate catabolism; diadenosyl hexaphosphate degradation
Parent terms: is a diadenosine polyphosphate catabolic process
